# extracellular matrix secreting cell

Organism: Danio rerio
Source: ZFIN single-gene phenotypes, by affected structure or process
Aspect: zebrafish anatomy

Genes whose perturbation gives this phenotype (1):
- lamc1 (laminin subunit gamma 1): (decreased amount) lamc1<sa9866/sa9866>; zf106Tg/zf106Tg ZDB-PUB-220216-26

Further genes annotated to more specific terms (58):
- atg13 (ATG13 autophagy related 13 homolog (S. cerevisiae))
- chd7 (chromodomain helicase DNA binding protein 7)
- chrna1 (cholinergic receptor nicotinic alpha 1 subunit)
- chst11 (carbohydrate sulfotransferase 11)
- cnbpa (CCHC-type zinc finger, nucleic acid binding protein a)
- col11a2 (collagen, type XI, alpha 2)
- coro1ca (coronin 1Ca)
- creb3l2 (cAMP responsive element binding protein 3 like 2)
- ctsk (cathepsin K)
- eif2ak3 (eukaryotic translation initiation factor 2 alpha kinase 3)
- ext2 (exostosin glycosyltransferase 2)
- extl3 (exostosin like glycosyltransferase 3)
- fgfr3 (fibroblast growth factor receptor 3)
- fis1 (fission, mitochondrial 1)
- gdf6a (growth differentiation factor 6a)
- get
- gnptab (N-acetylglucosamine-1-phosphate transferase subunits alpha and beta)
- gpc4 (glypican 4)
- hen
- hspg2 (heparan sulfate proteoglycan 2)
- kif5ba (kinesin family member 5B, a)
- kmt2d (lysine methyltransferase 2D)
- matn1 (matrilin 1)
- mecom (MDS1 and EVI1 complex locus)
- mia3 (MIA SH3 domain ER export factor 3)
- pheta1 (PH domain containing endocytic trafficking adaptor 1)
- pheta2 (PH domain containing endocytic trafficking adaptor 2)
- pmm2 (phosphomannomutase 2)
- prdm16 (PR domain containing 16)
- psmb1 (proteasome 20S subunit beta 1)
- rgp1 (GP1 homolog, RAB6A GEF complex partner 1)
- ric1 (RIC1 homolog, RAB6A GEF complex partner 1)
- scfd1 (sec1 family domain containing 1)
- sec13 (SEC13 homolog, nuclear pore and COPII coat complex component)
- sec23a (Sec23 homolog A, coat complex II component)
- sec24d (SEC24 homolog D, COPII coat complex component)
- sec31a (SEC31 homolog A, COPII coat complex component)
- sec61a1a (SEC61 translocon subunit alpha 1a)
- slc35b2 (solute carrier family 35 member B2)
- smo (smoothened, frizzled class receptor)
- sox9a (SRY-box transcription factor 9a)
- tmem165 (transmembrane protein 165)
- ube2ib (ubiquitin-conjugating enzyme E2Ib)
- unm_td207
- unm_th05d
- unm_ti236
- unm_tl205
- unm_to119e
- unm_tu259
- unm_tv42b
- unm_ty118a
- unm_ty22e
- uxs1 (UDP-glucuronate decarboxylase 1)
- wls (Wnt ligand secretion mediator)
- wnt5b (wingless-type MMTV integration site family, member 5b)
- wnt9a (wingless-type MMTV integration site family, member 9A)
- wrn (WRN RecQ like helicase)
- xylt1 (xylosyltransferase I)

Identifier: ZFA:0009162
Synonyms: extracellular matrix secreting cells
Parent terms: is a stromal cell
Child terms with annotated genes: GAG secreting cell (58); collagen secreting cell (58)
